GO term: meiotic DNA double-strand break formation
Species: Homo sapiens
Database: Gene Ontology annotations
Description: The cell cycle process in which double-strand breaks are generated at defined hotspots throughout the genome during meiosis I. This results in the initiation of meiotic recombination.
Identifier: GO:0042138
Parent terms: is a DNA metabolic process; is a meiosis I cell cycle process
Child terms with annotated genes: meiotic DNA double-strand break formation involved in reciprocal meiotic recombination (1)
Aspect: biological process
Evidence codes: IBA biological aspect of ancestor; IEA electronic annotation; IMP mutant phenotype; ISS sequence or structural similarity; NAS non-traceable author statement

Genes annotated directly (11):
- IHO1 (interactor of HORMAD1 1): involved in, NAS PMID:27723721; IEA; ISS; IBA
- SHOC1 (shortage in chiasmata 1): involved in, NAS PMID:40374915
- REC114 (REC114 meiotic recombination protein): involved in, NAS PMID:27723721; ISS; IEA
- C1orf146 (chromosome 1 open reading frame 146): involved in, NAS PMID:40374915
- TOP6BL (TOP6B like initiator of meiotic double strand breaks): involved in, IMP PMID:36732965; NAS PMID:40181639; IMP PMID:41211863; IEA; 1 more
- TEX11 (testis expressed 11): involved in, NAS PMID:40374915
- MRE11 (MRE11 double strand break repair nuclease): involved in, IBA
- MEI4 (meiotic double-stranded break formation protein 4): involved in, NAS PMID:27723721; IEA; ISS; IBA
- SPO11 (SPO11 initiator of meiotic double strand breaks): involved in, NAS PMID:40181639; IEA; ISS (part of reciprocal meiotic recombination); IBA
- HORMAD1 (HORMA domain containing 1): involved in, ISS; IEA
- M1AP (meiosis 1 associated protein): involved in, NAS PMID:40374915

Complexes and other annotated entities (4):
- SHOC1-SPO16-TEX11, meiotic recombination facilitating complex: involved in, NAS PMID:40374915
- SPO11 meiotic recombination initiation complex: involved in, NAS PMID:40181639
- IHO1 (interactor of HORMAD1 1): involved in, NAS PMID:27723721; IEA; ISS; IBA
- M1AP-SHOC1-SPO16-TEX11, male-linked meiotic recombination facilitating complex: involved in, NAS PMID:40374915

Further genes annotated to more specific terms (1):
ANKRD31
